# dipeptide transmembrane transporter activity

Organism: Aspergillus nidulans FGSC A4
Source: Gene Ontology annotations
Aspect: molecular function
Evidence codes: IBA biological aspect of ancestor; IEA electronic annotation

Enables the transfer of a dipeptide from one side of a membrane to the other. A dipeptide is a combination of two amino acids linked together by a peptide (-CO-NH-) bond.

Genes annotated directly: enables, IBA; IEA (4):
ANIA_08915, ANIA_08903, ANIA_03408, ANIA_01073

Identifier: GO:0071916
Parent terms: is a oligopeptide transmembrane transporter activity
